# nBAF complex

Organism: Danio rerio
Source: Gene Ontology annotations
Aspect: cellular component
Evidence codes: IBA biological aspect of ancestor

A SWI/SNF-type complex that is found in post-mitotic neurons, and in human contains actin and proteins encoded by the ARID1A/BAF250A or ARID1B/BAF250B, SMARCD1/BAF60A, SMARCD3/BAF60C, SMARCA2/BRM/BAF190B, SMARCA4/BRG1/BAF190A, SMARCB1/BAF47, SMARCC1/BAF155, SMARCE1/BAF57, SMARCC2/BAF170, DPF1/BAF45B, DPF3/BAF45C, ACTL6B/BAF53B genes. The nBAF complex along with CREST plays a role regulating the activity of genes essential for dendrite growth.

Genes annotated directly: part of, IBA (6):
- arid1aa (AT-rich interaction domain 1Aa)
- arid1ab (AT-rich interaction domain 1Ab)
- arid1b (AT-rich interaction domain 1B)
- smarcb1a (SWI/SNF related BAF chromatin remodeling complex subunit B1a)
- smarcc1a (SWI/SNF related BAF chromatin remodeling complex subunit C1a)
- smarcc2 (SWI/SNF related BAF chromatin remodeling complex subunit C2)

Identifier: GO:0071565
Parent terms: is a SWI/SNF superfamily-type complex
